regulation of intestinal epithelial structure maintenance (GO:0060730)
Mus musculus, miEAA, GO Annotations indirect mature

microRNAs (7):
- mmu-miR-101a-3p
- mmu-miR-24-3p
- mmu-miR-34b-5p
- mmu-miR-19b-3p
- mmu-miR-15a-5p
- mmu-miR-17-5p
- mmu-miR-30b-5p
